# BRE1 E3 ubiquitin ligase complex

Organism: Rattus norvegicus
Source: Gene Ontology annotations
Aspect: cellular component
Evidence codes: IEA electronic annotation; ISO sequence orthology

A homodimeric protein complex composed of the E3 ubiquitin-protein ligase BRE1. Plays a role in regulating association of RNA polymerase II with active genes.

Genes annotated directly (2):
- Rnf20 (ring finger protein 20): part of, IEA; ISO
- Rnf40 (ring finger protein 40): part of, ISO

Identifier: GO:1990352
Synonyms: BRE1 E3 ubiquitin-protein ligase complex; BRE1 oligomer
Parent terms: is a ubiquitin ligase complex
